Organism: Homo sapiens
Source: Harmonizome dataset GWAS Catalog SNP-Phenotype Associations
Set type: phenotype
Association: gene-phenotype associations by manual GWAS curation
Measurement: genetic association by data aggregation from genome-wide association and other genetic association studies

Genes (15):
- NPRL3 (NPR3 like, GATOR1 complex subunit)
- TMPRSS6 (transmembrane serine protease 6)
- CCND3 (cyclin D3)
- LUC7L (LUC7 like)
- RCL1 (RNA terminal phosphate cyclase like 1)
- TFRC (transferrin receptor)
- MARCHF8 (membrane associated ring-CH-type finger 8)
- GCDH (glutaryl-CoA dehydrogenase)
- FAM234A (family with sequence similarity 234 member A)
- THRB (thyroid hormone receptor beta)
- TIMM23 (translocase of inner mitochondrial membrane 23)
- HBA1 (hemoglobin subunit alpha 1)
- DENND4A (DENN domain containing 4A)
- HFE (homeostatic iron regulator)
- TYMP (thymidine phosphorylase)

Set: Mean corpuscular hemoglobin
The MCH is the average mass of hemoglobin per red blood cell in a sample of blood and is calculated by dividing the total mass of hemoglobin by the RBC count (Experimental Factor Ontology, EFO_0004527)
Link: https://www.ebi.ac.uk/gwas/search?query=Mean corpuscular hemoglobin
